Organism: Homo sapiens
Source: Harmonizome dataset PFOCR Pathway Figure Associations 2024
Set type: pathway
Association: protein-pathway associations extracted from figures in published literature
Measurement: association by literature curation

Genes (36):
- ARID1A (AT-rich interaction domain 1A)
- ARID2 (AT-rich interaction domain 2)
- ARNT (aryl hydrocarbon receptor nuclear translocator)
- ATM (ATM serine/threonine kinase)
- ATR (ATR checkpoint kinase)
- BRAF (B-Raf proto-oncogene, serine/threonine kinase)
- BRD9 (bromodomain containing 9)
- CDKN2A (cyclin dependent kinase inhibitor 2A)
- CREBBP (CREB binding lysine acetyltransferase)
- EED (embryonic ectoderm development)
- ELOC (elongin C)
- EP300 (EP300 lysine acetyltransferase)
- EZH2 (enhancer of zeste 2 polycomb repressive complex 2 subunit)
- FBXW7 (F-box and WD repeat domain containing 7)
- HIF1A (hypoxia inducible factor 1 subunit alpha)
- KRAS (KRas proto-oncogene, GTPase)
- MAP2K1 (mitogen-activated protein kinase kinase 1)
- MAP2K2 (mitogen-activated protein kinase kinase 2)
- MDM2 (MDM2 proto-oncogene)
- MDM4 (MDM4 regulator of p53)
- MTOR (mechanistic target of rapamycin kinase)
- PBRM1 (polybromo 1)
- PTEN (phosphatase and tensin homolog)
- PTH (parathyroid hormone)
- RBBP7 (RB binding protein 7, chromatin remodeling factor)
- RPL22 (ribosomal protein L22)
- SETD2 (SET domain containing 2, histone lysine methyltransferase)
- SMARCA2 (SWI/SNF related BAF chromatin remodeling complex subunit ATPase 2)
- SMARCA4 (SWI/SNF related BAF chromatin remodeling complex subunit ATPase 4)
- SUZ12 (SUZ12 polycomb repressive complex 2 subunit)
- TP53 (tumor protein p53)
- TSC2 (TSC complex subunit 2)
- UCHL1 (ubiquitin C-terminal hydrolase L1)
- UHRF1 (ubiquitin like with PHD and ring finger domains 1)
- USP20 (ubiquitin specific peptidase 20)
- VHL (von Hippel-Lindau tumor suppressor)

Gene set: PMC10723546__F3
Biological pathways in ccRCC (Pathway Figure Optical Character Recognition, )
Study: PMC10723546
Link: https://pfocr.wikipathways.org/figures/PMC10723546__F3.html
